# Foxq1 (forkhead box Q1)

Organism: Mus musculus
Source: TFLink, small-scale evidence

Targets (2):
- Cdh1 (cadherin 1): inferred by curator [TRRUST]; PMID 29087512, 21285253
- Mylk (myosin, light polypeptide kinase): inferred by curator [TRRUST]; PMID 29087512, 10896677
